Organism: Homo sapiens
Source: Human Phenotype Ontology gene annotations

Genes with this phenotype in their diseases (13):
- APC (APC regulator of Wnt signaling pathway): Cenani-Lenz syndrome (ORPHA:3258, occasional)
- WT1 (WT1 transcription factor): Meacham syndrome (ORPHA:3097, occasional)
- EBP (EBP cholestenol delta-isomerase): MEND syndrome (OMIM:300960, 1/1)
- KDM6A (lysine demethylase 6A): Kabuki syndrome (ORPHA:2322, occasional); Kabuki syndrome 1 (OMIM:147920)
- DACT1 (dishevelled binding antagonist of beta catenin 1): Townes-Brocks syndrome 2 (OMIM:617466, 2/5)
- PSMD12 (proteasome 26S subunit, non-ATPase 12): Stankiewicz-Isidor syndrome (OMIM:617516, 1/4)
- KMT2D (lysine methyltransferase 2D): Kabuki syndrome (ORPHA:2322, occasional); Kabuki syndrome 1 (OMIM:147920)
- CDC42BPB (CDC42 binding protein kinase beta): Chilton-Okur-Chung neurodevelopmental syndrome (OMIM:619841, 1/14)
- CCNQ (cyclin Q): syndactyly-telecanthus-anogenital and renal malformations syndrome (OMIM:300707, 1/6)
- SALL4 (spalt like transcription factor 4): Acro-renal-ocular syndrome (ORPHA:959, very frequent); Duane-radial ray syndrome (OMIM:607323)
- CTU2 (cytosolic thiouridylase subunit 2): microcephaly, facial dysmorphism, renal agenesis, and ambiguous genitalia syndrome (OMIM:618142, 1/3)
- DDX59 (DEAD-box helicase 59): Orofaciodigital syndrome type 5 (ORPHA:2919, occasional); orofaciodigital syndrome V (OMIM:174300, 1/6)
- LRP4 (LDL receptor related protein 4): Cenani-Lenz syndrome (ORPHA:3258, occasional)

Further genes annotated to more specific terms (1):
MNX1

Phenotype: Crossed fused renal ectopia
A developmental anomaly in which the kidneys are fused and localized on the same side of the midline. This anomaly is thought to result from disruption of the normal embryologic migration of the kidneys.
Identifier: HP:0004736
Synonyms: Crossed-fused renal ectopia; Ectopic kidney with fusion
Parent terms: is a Ectopic kidney
Child terms with annotated genes: Sigmoid kidney (1)
